Compound: SJ000032081
Species: Homo sapiens
Database: DGIdb

Targets (4):
- NFE2L2 (NFE2 like bZIP transcription factor 2): DTC
- NPC1 (NPC intracellular cholesterol transporter 1): DTC
- GMNN (geminin DNA replication inhibitor): DTC
- HSP90AA1 (heat shock protein 90 alpha family class A member 1): DTC
